Factor: INO2 (Ino2p)
Species: Saccharomyces cerevisiae
Database: ChIP-Atlas target genes
Method: ChIP-seq peaks within 1 kb of the transcription start site, averaged over public experiments; at most 1,000 genes are listed

Genes ranked by mean peak score (1000):
LOT5, FAS1, YKL183C-A, YLR162W, YLR161W, YLR159W, YLR156W, RRT15, ITR1, FAS2, YPR137C-A, YAR010C, YPL257W-A, YLR157C-A, YGR027W-A, YER137C-A, YDR365W-A, YPL257W-B, YLR157C-B, YJR027W, YER138C, YDR261C-C, YML040W, YLR256W-A, YLR227W-A,
YJR026W, YDR261C-D, TIM23, ACC1, NRK1, DGR1, CPT1, YJR028W, YNL054W-A, YPR137C-B, SNA3, INO1, YJR029W, YGR027W-B, YOL155W-A, YLR227W-B, YGR038C-B, YOL103W-A, YGR038C-A, YGR050C, FMP48, YPR158C-C, YOL103W-B, YML039W, RKM3,
CDS1, YPR158W-A, YOR142W-A, YDR098C-A, YBR012W-A, YMR051C, YML045W-A, YGR161C-C, YER159C-A, YDR316W-A, OPI3, NPA3, MOG1, HOC1, YER160C, SSO1, YNL054W-B, POR1, YMR050C, GLN1, YGR161C-D, YBR012W-B, YER138W-A, YOR142W-B, YPR158W-B,
DAS1, NAT4, MOT3, YDR365W-B, YBR085C-A, YPR158C-D, ESF1, YOR316C-A, FAA1, YDR098C-B, YDR262W, NDJ1, STR3, MND1, YML045W, YDR316W-B, YHR214C-C, YHR214C-B, GCD6, PYC1, PUS2, VPS71, TLD1, HMG1, YLR159C-A,
YLR157C-C, YLR156C-A, YLR154C-H, YJL047C-A, UBX6, ENO2, ENO1, YGR067C, SOD1, ADO1, TPO2, ADR1, SWI5, EKI1, CHO2, PUP2, RPL35A, RPL33B, RPI1, RHO3, VMA6, RPL6B, SEC20, CBF2, YNL284C-B,
YNL284C-A, ERG5, EHT1, SCS3, MET13, TIF4631, RPL36B, GIS4, TEC1, SOH1, MNN1, HXT7, HXT6, ZRG8, YER034W, EDC2, YOR032W-A, KNH1, YHR218W, WTM1, NAG1, IMO32, GSC2, RPS3, TRM12,
RSF1, FAR8, YML133C, YHL049C, YBL111C, MET6, IES5, HMS1, HSC82, YPL068C, RGL1, YMR084W, PCL1, PDR15, UPS2, APS1, TIP1, YDL124W, HNT1, PAU3, YRF1-8, YRF1-7, YRF1-6, YRF1-5, YRF1-3,
YRF1-2, YRF1-1, CUP9, PCL5, SNF11, IPT1, YCH1, PCT1, ADE3, YGL007C-A, HOG1, YPR202W, YLL066C, YOR394C-A, SAH1, ERG28, PGA2, LSM7, ALF1, YFL064C, YLR108C, PMA1, AHP1, PBI2, YRF1-4,
YER189W, PMA2, EGD1, CMR3, SLM4, ECM33, YKL096C-B, CWP2, YDR034C-D, YDR034C-C, YPR203W, YFL065C, YLR154C-G, XBP1, SGA1, YOR1, PXR1, YFL068W, YER190C-B, YOP1, YLR464W, YEL076C-A, TPI1, DDR2, ZEO1,
SHR5, MDY2, VHR1, RGI2, YIP3, YOR192C-B, QCR6, PHO4, YAR009C, ARG1, ALD6, PUT4, MET4, LEU4, YER152C, PET122, OXA1, SAC6, FIN1, YGR161W-B, YFL002W-A, YCL019W, THI7, ADY2, YLR410W-B,
YMR247W-A, YCL021W-A, RKR1, MRH4, YDR210W-B, RGS2, YHR214W, YHR213W-B, YHR213W-A, YAR066W, YAR064W, GID8, GAT2, TMA10, STP4, SIT4, PPX1, PSD1, FMP41, HNM1, ECM11, PLB1, ADI1, RFS1, REG2,
YDR261W-A, DCD1, CRP1, YHL050C, YLR410W-A, CCW12, SDS23, OLE1, YDR524C-B, SNA2, RBA50, YGR161W-A, YFL002W-B, OYE3, DAP1, TPM1, EOS1, KEL2, BSC1, PHM7, FAA4, COA6, YCL020W, PUT7, YLR278C,
CYC1, ANB1, SLS1, RRN5, PUT1, RNR4, PLB3, HTZ1, PDR5, ERG1, YML054C-A, NMA1, HXT16, HXT15, RHB1, SPO20, SOK2, SET2, FPS1, ERG20, HIT1, COS111, YLL067C, UFO1, SDH9,
SUR1, LCL1, DIF1, CAR2, YDR210W-A, EFT2, EFT1, ATO3, IME1, MNN4, SPO24, YHR033W, YBL029W, YBL029C-A, YNR077C, RSF2, ICY1, CMC4, HAP4, YOR192C-A, TIM9, YKL068W-A, YJL028W, YJL027C, YFL066C,
RNR2, MET17, GDH1, AVT4, RPL35B, PSD2, LSO2, ARL1, ARF3, ARF2, ARF1, YEL075C, SKS1, RMI1, ADH3, PEX21, GAS1, YDR261W-B, GLC7, RPL3, USB1, CKI1, TPO1, TAR1, NIT3,
NIT2, SAM3, SAM2, SAM1, GIT1, SMT3, GNP1, YKL063C, MSN4, ARO5, CDC20, YHP1, PPN1, HXT5, NRG2, PAU15, YBR219C, THI3, PYC2, GAT1, FRS2, CAC2, RQC2, CHL1, YLR462W,
YOR192C-C, CLN1, ECM30, YJL118W, PHO86, RPS6B, RPS6A, OPI1, UTR2, UME6, YIL060W, SNP1, MGA1, YEL077C, PEX27, PHO84, GTR1, SSF2, YMR317W, YIL055C, YIL054W, GPP1, VPS53, PMP2, GTT3,
NDE1, SSU1, ILV5, ATG33, HOR7, MPF1, CHO1, GAL2, TYE7, YAP1801, SOL3, MPC2, YDR124W, INO2, DOT6, UTR5, MTC7, MCM3, HYP2, PIL1, VHR2, GIC2, SMF3, PDH1, WHI5,
TGL5, LPX1, AQY1, YML100W-A, TSL1, CUE4, RAD54, LPP1, YAT1, SRO77, MRS3, ACH1, RPL24B, HXK1, YGL260W, PAU9, PAU11, CIT2, RIM8, CRM1, RAD16, CYC8, YBR053C, SFP1, DUS3,
EXG1, ALD4, YHR007C-A, SOD2, ERG11, SEC61, CSR1, SNO4, HSP32, ERR3, ERR2, ERR1, YOL166W-A, MIM1, MDM38, LAG2, MRPS18, MCK1, PMU1, DMO1, JHD2, ATP2, MHO1, YOR302W, CPA1,
CIS3, NOP13, HSP33, GAC1, GIS1, IDS2, YBL044W, TMA46, ECM3, ECM13, COR1, MOR1, KEI1, EPT1, CIA2, NUP192, BUR6, RGT1, HRI1, YPR063C, ROX1, YNL162W-A, RPL42A, TEF4, RRP14,
ZWF1, SYM1, CQD2, SWI1, IRC15, SAM35, KSP1, RPL15B, CPP2, TAD1, USV1, FCY2, CWP1, YAK1, RPB4, RSM10, ENA1, SDH7, CLN3, YLR415C, VPS36, PUN1, COS7, CIN1, TIF34,
MDL2, ATP15, PAU16, YER053C-A, OM14, MRPL39, CDC48, LCD1, YPL162C, YLL053C, AQY2, YPR204W, GWT1, SSA1, ERD2, EFB1, SCW4, CYB2, SPG4, YJR115W, RSM7, SUT1, PHD1, HST2, LSM5,
FTR1, STL1, YLR035C-A, PRE7, FUI1, XPT1, SNU56, NCA3, ASF1, AMD2, CTR1, STE4, IGD1, SOM1, REB1, PRB1, PCM1, MPP10, YER158C, RIM4, GUT1, GOS1, YAL064W, MCH5, YHR219W,
SKN1, UBC9, UBC5, TGL2, TIR3, PDR11, UTP6, RPS18A, HIS4, YLL066W-B, YDL086W, YDL085C-A, LUC7, PDC1, ISU1, GIP3, SED1, YOR342C, YNL277W-A, MET2, YHB1, ZRT1, YJL225C, YIL177C, YEL076C,
FBA1, HSU1, YDR246W-A, VHS1, LTP1, PHO81, MSS4, PGK1, ADP1, CYC3, YER188C-A, RPS9A, NSL1, MOT1, IZH3, NOC4, ASN2, ASN1, SPT8, ERG3, PDR16, MIG1, PTR2, YGR161W-C, RTS3,
PPT1, NDL1, HAP1, YGR122W, YGR121W-A, PGM2, PGM1, MEP1, GPD1, HST3, AHC1, LAF1, MDJ1, HSP12, HSP10, SNF4, YMR262W, SAP30, RPC25, LTV1, IXR1, UGA2, CTT1, YBL112C, SUL2,
GEP5, RPM2, YCR024C-B, PMP1, YIL046W-A, YGP1, SYG1, SMX3, MET30, DPM1, PHO89, YJL043W, MHP1, GYP6, UGP1, MDH2, AIM26, UPC2, YGR109W-B, YGR109W-A, OAC1, YCR102C, VTC1, ANP1, ALD5,
YDR170W-A, SEC7, FLC2, ACS1, MAM3, GPD2, YPT32, BDF1, EPL1, BUD27, YFR018C, REC8, HAA1, MLH2, YNL208W, YGR130C, FHN1, ROT2, MGM1, YJL077W-B, YJL077W-A, PRY3, NET1, ICS3, ERG25,
FYV6, SPC25, ISC1, FPT1, PRY2, POG1, CLB6, RGC1, YKR041W, UTH1, HSH49, YIL082W-A, YDR169C-A, VPS75, STB3, PAU20, MSN2, HXT13, CCS1, CAB2, TPO4, STP2, MOD5, MCM1, ARG80,
MIR1, BNA2, YGR126W, PSP1, SET4, MSP1, GAL3, GAG1, YLR406C-A, SRP40, RXT3, RPL31B, RPL31A, FRK1, CSR2, APL4, ECM29, ARG4, YFL067W, SDH1, RSB1, BIO2, AVT3, GSY1, FKS1,
KAP95, DIC1, ULP2, SYC1, SPG5, SNQ2, SGS1, NCE102, COS5, BCY1, MID2, RIT1, RAS2, YJL052C-A, VAC14, TDH1, SWC7, IKI3, RPL16A, RPL13A, LYS21, CSM2, ICS2, AMN1, RPL2A,
YAP6, SWM1, COT1, YOX1, YOR268C, YME1, AAG1, UBC8, UBC12, UBC11, TSA1, TRR1, TRP4, SPT7, PAC1, ITR2, HRK1, EAF3, YNL134C, SUE1, MRK1, CLN2, BBP1, UBI4, STE20,
SRX1, SHU1, RUB1, RPS27A, RIB3, MRP4, MDH1, KIP2, IES6, HMX1, HHT2, HHF2, GLY1, ENT4, ENT2, CYT2, BFR2, ATP5, ISF1, SLX8, RPL23B, MSB2, CSI2, PMP3, YPL257W,
YNL042W-B, WSC4, RPL21A, PRM7, OCA5, MUP1, CDC42, YGR035W-A, YGR035C, LEU2, IMD2, FBP1, COS3, COS2, YMR265C, YHM2, RSN1, RPS7A, HTB2, HTB1, HTA2, CUS1, MIG2, SBH2, YNG1,
YJR146W, YBL055C, TOD6, SUR2, RPS4A, PTP3, PRP8, PGS1, MHR1, LDB16, KRE33, IMA4, IMA3, HXT9, HMS2, CYT1, BDS1, BAT2, YRR1, YIR018C-A, OSH7, HXT1, DDP1, MSH4, AFG3,
PTK1, ISD11, MIT1, GCN4, ZPS1, YCT1, UBP10, TNA1, THI72, TDH3, SUN4, RPS25B, ROM2, RAD2, PRM4, PAU17, NUP2, IDH2, ARC18, FAT3, MTR2, HIM1, YNL194C, YNL193W, YJR015W,
VBA2, TMA22, RPL9A, RKI1, GRE3, GDS1, NRT1, TDA4, MAE1, TOS8, YOR161C-C, YLR297W, YHR173C, YDL012C, SCT1, RRN6, PNS1, PMT5, PIR1, HUA1, GRX6, FOL2, FMT1, APT2, RCK1,
PRY1, DPS1, RPS2, MON1, PTK2, PSR2, POM34, ENV9, DGA1, COM2, COG7, BUD9, AQR1, APS2, SFC1, RPL43B, RPL37A, RCL1, TRM13, GRE1, FMP40, UIP3, YML6, YML119W, YJL218W,
SAC7, RPS17A, RPS0B, REE1, PCK1, PAR32, NDI1, IMP2', GUT2, FSH1, FRE8, DSF2, DLD1, AMF1, SPO73, ACA1, MAL33, URB1, FPR2, ARC19, SNF6, YBL113C, RFU1, PSA1, LSB6
